ZBTB33 (zinc finger and BTB domain containing 33)
Homo sapiens, ChEA3, Enrichr query co-occurrence library

Content: the 300 genes that most often appear with the factor in gene lists submitted for enrichment analysis

Co-occurring genes (298):
NCOA3, BHLHE40, EGR1, STAG2, PDPK1, XIAP, PHF6, RPS6KA3, EFNA2, CHD9, LCOR, ZNF148, MYC, ATRX, SLC38A2, DPYSL2, TFRC, NUFIP2, BCLAF1, TXNIP, EPRS1, CTDSP2, LAMP2, SUZ12, FEM1C,
ACSL4, ZMAT3, USP9X, FAM199X, DDX3X, FOS, PGRMC1, PXDN, THOC2, CUL4B, OSBPL8, TRAF3, DDR2, YIPF6, NFAT5, TSC22D3, HIF1A, MMGT1, XPO1, ZFX, TNPO1, LRIG1, AP1S2, CREB1, HNRNPU,
PTBP3, TBL1XR1, CDKN1A, HSP90AA1, PRNP, MBNL1, DDIT4, CHD6, COLEC11, HOOK1, FMR1, GNPDA1, ATP11C, SOX4, AHR, RO60, HSPA8, KIF5B, ITM2C, AMMECR1, TCF7L2, JUN, UBQLN2, AFF4, SP1,
KLHL24, ETS1, NR3C1, RLIM, BMPR2, UHMK1, HHAT, AURKB, SRCAP, JMJD1C, TAOK1, PTEN, RAP2C, RAB8B, AHNAK, ZMYM2, TCF12, ARID5B, TOP2B, PHC3, AKAP11, CHD7, OGT, FOXN2, FZD9,
TMEM106B, SLC25A5, HOOK2, HUWE1, ELK4, PPP1CB, KLHL15, STAT3, SP3, HNRNPA2B1, SH3BGRL, PLS3, ROCK2, BBX, VIM, OXR1, QSER1, CDK6, MSN, PUM2, DEK, RAD21, HECA, TMEM123, SYNCRIP,
CLOCK, GMFB, CELSR1, CREBRF, SMG1, MAP3K1, NIPBL, MATR3, PIGU, SMAD4, NUCKS1, PHIP, RFX7, TAB3, EIF4G2, RB1, SLC38A1, MELTF, TNRC6B, GABPA, STAT1, GNAS, CISD2, HSPH1, XK,
RBMX, PIK3R1, PABPC1, IDS, YY1, CD2AP, NAP1L1, TEAD1, PITRM1, KLF6, ARMCX3, CASK, NKRF, RANBP2, PURB, CHD1, RSBN1, SMAD5, INSL6, BCL6, NFIB, MECP2, NIN, ARHGAP5, PRRC2C,
SKIL, DUSP12, YWHAZ, TRIM33, HOMER2, NRIP1, POLR1B, WNK1, MRPS7, PDCD4, PRKCSH, LPP, JUNB, YOD1, MTDH, ZHX1, ZNF292, HOOK3, SP4, ID2, ZFP36L1, CCNT2, GDNF, CCND1, BTG2,
ITGAV, KCNH4, NR1D2, EP300, LRRC58, ELF4, GNA13, ZFP36L2, FOXO3, KLF9, BMI1, IRS2, DOCK11, DDX17, HIPK3, FNDC3B, FOXO1, FOSL2, NR2F2, ARRDC3, CCND2, ATP6AP2, CCNG1, XRN1, BCOR,
TMEM47, SOX9, ERBIN, SMC3, PCMTD1, POLR1G, MBD1, TMPO, ARID4B, SLC4A7, ATF3, RBPJ, ITGB1, ZBTB41, DUSP6, PAPOLA, DHX15, SMC4, MXI1, SCARB2, ADNP, PLPPR3, CXCR4, ARL5B, CPNE3,
PGK1, EEA1, KLF12, NFIA, PNISR, PIK3C2A, DDX5, EFR3A, JUND, PTPN11, PKN1, CBFB, SMARCA1, SGK1, APC, PTP4A3, MCL1, DNAJB4, KLF4, NONO, BPTF, TOB1, CBX5, HLTF, UBA6,
PLEKHA1, BRWD3, MED14, KDM5B, CFH, ACTR2, BRIP1, SMARCAD1, RICTOR, SF3B1, WDR44, MBNL2, SCAF11, RB1CC1, CEBPB, ACTB, RORA, MBTPS2, CANX, IRF1, MGAM, CUL5, RAI1
